# CD4+ T cell, Undefined, Undefined

Organism: Homo sapiens
Source: CellMarker 2.0
Tissue: Undefined
Condition: Undefined

Marker genes (1):
- CD4 (CD4 molecule): experiment (PMID 32878747)

Cell Ontology: CL:0000624
Papers: Tumor-Infiltrating Regulatory T-cell Accumulation in the Tumor Microenvironment Is Mediated by IL33/ST3 Signaling. Cancer immunology research 2020 (PMID 32878747)
